Disease: lung carcinoma
Species: Rattus norvegicus
Database: Rat Genome Database disease ontology annotations
Description: A lung cancer that has material basis in abnormally proliferating cells derives from epithelial cells and is located in the lungs and has symptom cough and has symptom chest discomfort or pain and has symptom weight loss and has symptom hemoptysis.
Identifier: DOID:3905
Synonyms: carcinoma of lung
Parent terms: is a lung cancer; is a carcinoma
Child terms with annotated genes: lung sarcomatoid carcinoma (5); lung pleomorphic carcinoma (2); lung non-small cell carcinoma (2256); lung small cell carcinoma (90); asbestos-related lung carcinoma (3)
Further genes annotated only to more specific terms: 2261
Evidence codes: IAGP association of genotype and phenotype; IDA direct assay; IEP expression pattern; ISO sequence orthology

Genes annotated directly (32):
- Dnmt1 (DNA methyltransferase 1): disease progression, IDA PMID:21163286
- Met (MET proto-oncogene, receptor tyrosine kinase): ISO from ClinVar PMID:26637977
- Pfas (phosphoribosylformylglycinamidine synthase): ISO PMID:6722784
- Ctnnb1 (catenin beta 1): disease progression, IAGP PMID:17639448
- Chrna3 (cholinergic receptor nicotinic alpha 3 subunit): susceptibility, ISO PMID:24337855
- Gc (vitamin D binding protein): treatment, ISO PMID:23780979
- Ctnna1 (catenin alpha 1): IEP PMID:15195114
- Mir222 (microRNA 222): treatment, ISO PMID:27566197
- Muc4 (mucin 4, cell surface associated): ISO PMID:11596032
- Ace (angiotensin I converting enzyme): ISO PMID:183595
- Kdr (kinase insert domain receptor): treatment, ISO PMID:16763608; ISO PMID:20118536
- Cyp24a1 (cytochrome P450, family 24, subfamily a, polypeptide 1): susceptibility, ISO PMID:22797725
- Jak2 (Janus kinase 2): treatment, ISO PMID:26397387
- Dnmt3a (DNA methyltransferase 3 alpha): disease progression, IDA PMID:21163286
- Egfr (epidermal growth factor receptor): ISO from ClinVar PMID:25741868
- Braf (B-Raf proto-oncogene, serine/threonine kinase): ISO from ClinVar PMID:11313766
- Mdc1 (mediator of DNA damage checkpoint 1): ISO PMID:17546051
- Ercc6 (ERCC excision repair 6, chromatin remodeling factor): ISO from ClinVar PMID:18414213
- Crkl (CRK like proto-oncogene, adaptor protein): ISO PMID:16391854
- Gpx3 (glutathione peroxidase 3): ISO PMID:33693448
- Kras (KRAS proto-oncogene, GTPase): ISO from ClinVar PMID:16474404
- Sox9 (SRY-box transcription factor 9): exacerbates, ISO PMID:31221478
- Ercc1 (ERCC excision repair 1, endonuclease non-catalytic subunit): IDA PMID:21530494
- Arhgap44 (Rho GTPase activating protein 44): ISO PMID:28527113
- Mir21 (microRNA 21): ISO PMID:20956945
- Map2k7 (mitogen activated protein kinase kinase 7): exacerbates, ISO PMID:27028764
- Strap (serine/threonine kinase receptor associated protein): ISO PMID:16778189
- Pik3ca (phosphatidylinositol-4,5-bisphosphate 3-kinase, catalytic subunit alpha): ISO from ClinVar PMID:17376864
- Xpo1 (exportin 1): ameliorates, ISO PMID:25629636
- Mlh1 (mutL homolog 1): IDA PMID:21530494
- Apoe (apolipoprotein E): ISO PMID:24175756
- Foxa1 (forkhead box A1): ameliorates, ISO PMID:31221478
